Organism: Macaca mulatta
Source: Gene Ontology annotations
Aspect: biological process
Evidence codes: IEA electronic annotation

Genes annotated directly: involved in, IEA (6):
ACSS2, ALDH1B1, SULT1B1, SULT1C4, SULT1E1, SULT2A1

GO term: ethanol catabolic process
The chemical reactions and pathways resulting in the breakdown of ethanol, CH3-CH2-OH, a colorless, water-miscible, flammable liquid produced by alcoholic fermentation.
Identifier: GO:0006068
Synonyms: ethanol breakdown; ethanol catabolism; ethanol degradation
Parent terms: is a ethanol metabolic process; is a primary alcohol catabolic process
